Set: PMC4511781 F1
Species: Homo sapiens
Database: Enrichr library PFOCR Pathways 2023
Study: PMC4511781
Set type: genes read from a pathway figure of a published paper
Resource: https://pfocr.wikipathways.org/

Genes (9):
GSK3B, IRS1, PDK1, TSC2, TSC1, IGF1R, RPS6, PTEN, MTOR
